Organism: Homo sapiens
Source: Enrichr library DSigDB
Set type: genes related to a drug: targets, kinase assay hits, perturbation signatures and literature links
Resource: http://tanlab.ucdenver.edu/DSigDB/DSigDBv1.0/

Genes (19):
AR BAZ2B CYP1A1 CYP1A2 CYP2C19 CYP2C9 DRD2 EHMT2 KDM4A MAPT MMP14 NCOA1 NFE2L2 NR1I2 PADI4 PLA2G3 PPARG PREPL SMAD3

Gene list: 4-Aminodiphenylamine CTD 00001515
